GO term: RAVE complex
Species: Saccharomyces cerevisiae S288C
Database: Gene Ontology annotations
Description: A multisubunit complex that in Saccharomyces is composed of three subunits, Rav1p, Rav2p and Skp1p. Acts transiently to catalyze assembly of cytoplasmic V1, with membrane embedded V0 to form the V-ATPase holoenzyme.
Identifier: GO:0043291
Parent terms: is a protein-containing complex; part of cytoplasm
Aspect: cellular component
Evidence codes: IBA biological aspect of ancestor; IPI physical interaction

Genes annotated directly (3):
- RAV1 (Rav1p): part of, IPI PMID:11283612; IPI with RAV2 PMID:11283612; IPI with SKP1 PMID:11283612; IPI with SKP1 PMID:11844802; 1 more
- SKP1 (SCF ubiquitin ligase subunit SKP1): part of, IPI PMID:11283612; IPI with RAV2 PMID:11283612; IPI with RAV1 PMID:11283612; IPI with RAV1 PMID:11844802
- RAV2 (Rav2p): part of, IPI PMID:11283612; IPI with SKP1 PMID:11283612; IPI with RAV1 PMID:11283612; IBA
